Organism: Mus musculus
Source: CellMarker 2.0
Tissue: Serum
Condition: normal

Marker genes (4):
- Fcgr2b (Fc receptor, IgG, low affinity IIb): reported as CD32; experiment (PMID 24421046)
- Cd200 (CD200 molecule): experiment (PMID 24421046)
- Fcgr3 (Fc receptor, IgG, low affinity III): reported as CD16; experiment (PMID 24421046)
- Mrc1 (mannose receptor, C type 1): reported as CD206; experiment (PMID 24421046, 25124899)

Cell type: M2 macrophage, Serum
Cell Ontology: CL:0000890
Papers: Serum-mediated activation of macrophages reflects TcVac2 vaccine efficacy against Chagas disease. Infection and immunity 2014 (PMID 24421046) | [Recombinant Trichinella spiralis-53000 protein alleviates liver damage due to lipopolysaccharides via M2 macrophage activation]. Zhonghua wei zhong bing ji jiu yi xue 2014 (PMID 25124899)
